Cappaap
Caenorhabditis elegans, WormBase anatomy annotations

Embryonic cell of pedigree Cappaap.

Identifier: WBbt:0005976
Parent terms: is a body wall muscle cell from C lineage; is a embryonic cell; is a DML muscle

Genes expressed here (3):
- hcp-3 (Histone H3-like centromeric protein hcp-3): uncertain, WBPaper00005281
- hlh-1 (Myoblast determination protein 1 homolog): WBPaper00001358; WBPaper00002044
- pha-1 (F-box domain-containing protein;FTH domain-containing protein): WBPaper00002047
